# Meningoencephalitis

Organism: Homo sapiens
Source: Harmonizome dataset DisGeNET Gene-Disease Associations
Set type: disease
Association: gene-disease associations curated from genetic association studies
Measurement: genetic association by data aggregation from genome-wide association and other genetic association studies

A central nervous system disease that involves encephalitis which occurs along with meningitis. (Human Disease Ontology, DOID_10554)

Genes (30):
AIF1, AQP4, CARD9, CAT, CD40LG, CSF2, CSNK2A1, CXCL13, ENO2, GFAP, IFNG, IFNL3, IGF2R, IL10, IL6, LAMC2, MAPT, MOG, MT-CYB, OCLN, PLAAT4, PLAT, PPIG, PTX3, RIGI,
ROBO3, SIRT1, SLC9B1, TLR8, TNF

Link: https://www.disgenet.org/browser/0/1/0/C0025309
